Organism: Homo sapiens
Source: Harmonizome dataset Phosphosite Textmining Biological Term Annotations
Set type: biological term
Association: protein-biological term associations by occurrence of biological term in abstracts of publications describing phosphosite on protein
Measurement: association by text-mining

Genes (94):
- AKT1 (AKT serine/threonine kinase 1)
- AQP2 (aquaporin 2)
- BAD (BCL2 associated agonist of cell death)
- CEBPB (CCAAT enhancer binding protein beta)
- CFTR (CF transmembrane conductance regulator)
- CNGA1 (cyclic nucleotide gated channel subunit alpha 1)
- CNGB1 (cyclic nucleotide gated channel subunit beta 1)
- CREB1 (cAMP responsive element binding protein 1)
- CRIP2 (cysteine rich protein 2)
- CTNNB1 (catenin beta 1)
- EGFR (epidermal growth factor receptor)
- ELK1 (ETS transcription factor ELK1)
- FHOD1 (formin homology 2 domain containing 1)
- GABRB1 (gamma-aminobutyric acid type A receptor subunit beta1)
- GABRG2 (gamma-aminobutyric acid type A receptor subunit gamma2)
- GKAP1 (G kinase anchoring protein 1)
- GRIA1 (glutamate ionotropic receptor AMPA type subunit 1)
- GRIA2 (glutamate ionotropic receptor AMPA type subunit 2)
- GRIA3 (glutamate ionotropic receptor AMPA type subunit 3)
- GRIA4 (glutamate ionotropic receptor AMPA type subunit 4)
- GRK2 (G protein-coupled receptor kinase 2)
- GRM7 (glutamate metabotropic receptor 7)
- GSK3B (glycogen synthase kinase 3 beta)
- GTF2I (general transcription factor IIi)
- GUCY1A1 (guanylate cyclase 1 soluble subunit alpha 1)
- GUCY1B1 (guanylate cyclase 1 soluble subunit beta 1)
- GUCY2EP (guanylate cyclase 2E, pseudogene)
- H1-2 (H1.2 linker histone, cluster member)
- HCN2 (hyperpolarization activated cyclic nucleotide gated potassium and sodium channel 2)
- HMGN2 (high mobility group nucleosomal binding domain 2)
- HSPB1 (heat shock protein family B (small) member 1)
- HSPB6 (heat shock protein family B (small) member 6)
- ITPR1 (inositol 1,4,5-trisphosphate receptor type 1)
- KCNK2 (potassium two pore domain channel subfamily K member 2)
- KCNMA1 (potassium calcium-activated channel subfamily M alpha 1)
- LASP1 (LIM and SH3 protein 1)
- MAPK1 (mitogen-activated protein kinase 1)
- MAPK14 (mitogen-activated protein kinase 14)
- MAPK3 (mitogen-activated protein kinase 3)
- MAPK8 (mitogen-activated protein kinase 8)
- MAPK9 (mitogen-activated protein kinase 9)
- MSN (moesin)
- MYL12B (myosin light chain 12B)
- MYL9 (myosin light chain 9)
- MYLK (myosin light chain kinase)
- NOS1 (nitric oxide synthase 1)
- NOS3 (nitric oxide synthase 3)
- NPR1 (natriuretic peptide receptor 1)
- NPR2 (natriuretic peptide receptor 2)
- NTRK1 (neurotrophic receptor tyrosine kinase 1)
- NTRK2 (neurotrophic receptor tyrosine kinase 2)
- PAK1 (p21 (RAC1) activated kinase 1)
- PAK2 (p21 (RAC1) activated kinase 2)
- PDE10A (phosphodiesterase 10A)
- PDE11A (phosphodiesterase 11A)
- PDE5A (phosphodiesterase 5A)
- PDE6G (phosphodiesterase 6G)
- PGAP3 (post-GPI attachment to proteins phospholipase 3)
- PKD2 (polycystin 2, transient receptor potential cation channel)
- PLCB3 (phospholipase C beta 3)
- PLN (phospholamban)
- PPP1R12A (protein phosphatase 1 regulatory subunit 12A)
- PPP1R14A (protein phosphatase 1 regulatory inhibitor subunit 14A)
- PPP1R17 (protein phosphatase 1 regulatory subunit 17)
- PPP1R1B (protein phosphatase 1 regulatory inhibitor subunit 1B)
- PRKG1 (protein kinase cGMP-dependent 1)
- PRKG2 (protein kinase cGMP-dependent 2)
- PTS (6-pyruvoyltetrahydropterin synthase)
- RAP1GAP2 (RAP1 GTPase activating protein 2)
- RBM5 (RNA binding motif protein 5)
- RGS18 (regulator of G protein signaling 18)
- RGS2 (regulator of G protein signaling 2)
- RGS4 (regulator of G protein signaling 4)
- RHO (rhodopsin)
- RHOA (ras homolog family member A)
- RYR1 (ryanodine receptor 1)
- SF1 (splicing factor 1)
- SFN (stratifin)
- SLC6A4 (solute carrier family 6 member 4)
- SLC9A3 (solute carrier family 9 member A3)
- SMAD3 (SMAD family member 3)
- SMTNL1 (smoothelin like 1)
- SRC (SRC proto-oncogene, non-receptor tyrosine kinase)
- STAR (steroidogenic acute regulatory protein)
- STING1 (stimulator of interferon response cGAMP interactor 1)
- TBXA2R (thromboxane A2 receptor)
- TNNI3 (troponin I3, cardiac type)
- TP53 (tumor protein p53)
- TRPC3 (transient receptor potential cation channel subfamily C member 3)
- TRPC6 (transient receptor potential cation channel subfamily C member 6)
- TRPC7 (transient receptor potential cation channel subfamily C member 7)
- TSPYL2 (TSPY like 2)
- TTN (titin)
- VASP (vasodilator stimulated phosphoprotein)

Gene set: cyclic-gmp
